spermatogenic failure 40
Rattus norvegicus, Rat Genome Database disease ontology annotations

A spermatogenic failure characterized by multiple morphologic abnormalities of the flagella resulting in severely reduced to absent sperm motility and abnormalities of the sperm head that has material basis in homozygous or compound heterozygous mutation in the CFAP65 gene on chromosome 2q35.

Identifier: DOID:0111918
Synonyms: CFAP65-RELATED CONDITION; SPGF40
Parent terms: is a autosomal recessive disease; is a spermatogenic failure
Evidence codes: ISO sequence orthology; ISS sequence or structural similarity

Genes annotated directly (1):
- Cfap65 (cilia and flagella associated protein 65): ISO from OMIM; ISO from ClinVar PMID:25741868; ISS from MouseDO
